RNASEH2B (Homo sapiens): relations recorded in curated interaction databases

RNASEH2B interacts with ABCA2 (IntAct/BioGRID) [PMID 26496610]; ANP32E (BioGRID) [PMID 22863883]; AP1M1 (BioGRID) [PMID 26344197]; ARPC5 (IntAct/BioGRID) [PMID 26496610]; BCOR (IntAct/BioGRID) [PMID 26496610]; BRINP1 (IntAct/BioGRID) [PMID 26496610]; C1orf52 (IntAct/BioGRID) [PMID 26496610]; CEP164 (IntAct/BioGRID) [PMID 26496610]; CHEK2 (BioGRID) [PMID 35831314]; CLPTM1 (IntAct/BioGRID) [PMID 26496610]; CNPY3 (BioGRID) [PMID 35831314]; DAB2IP (IntAct/BioGRID) [PMID 26496610]; DMAC2L (IntAct/BioGRID) [PMID 26496610]; DNAJB1 (BioGRID) [PMID 22863883]; ENG (IntAct/BioGRID) [PMID 31540324]; FERMT1 (BioGRID) [PMID 26344197]; FOXM1 (IntAct/BioGRID) [PMID 26496610]; H2AX (BioGRID) [PMID 30560944]; H2BC10 (IntAct/BioGRID) [PMID 25281560, 34079125]; H2BC4 (IntAct/BioGRID) [PMID 25281560, 34079125]; H2BC6 (IntAct/BioGRID) [PMID 25281560, 34079125]; H2BC7 (IntAct/BioGRID) [PMID 25281560, 34079125]; H2BC8 (IntAct/BioGRID) [PMID 25281560, 34079125]; H3C1 (IntAct/BioGRID) [PMID 29568061]; H3C10 (IntAct/BioGRID) [PMID 29568061].
RNASEH2B interacts with H3C11 (IntAct/BioGRID) [PMID 29568061]; H3C12 (IntAct/BioGRID) [PMID 29568061]; H3C2 (IntAct/BioGRID) [PMID 29568061]; H3C3 (IntAct/BioGRID) [PMID 29568061]; H3C4 (IntAct/BioGRID) [PMID 29568061]; H3C6 (IntAct/BioGRID) [PMID 29568061]; H3C7 (IntAct/BioGRID) [PMID 29568061]; H3C8 (IntAct/BioGRID) [PMID 29568061]; HERPUD2 (IntAct/BioGRID) [PMID 26496610]; HIVEP1 (IntAct/BioGRID) [PMID 26496610]; HSPA2 (BioGRID) [PMID 33961781]; KCTD3 (IntAct/BioGRID) [PMID 26496610]; KLHDC2 (IntAct/BioGRID) [PMID 26496610]; LYN (BioGRID) [PMID 34079125]; MKNK1 (IntAct/BioGRID) [PMID 26496610]; NRAS (BioGRID) [PMID 22939629]; NUBP2 (BioGRID) [PMID 33961781]; OGT (BioGRID) [PMID 35831314]; PDF (IntAct/BioGRID) [PMID 26496610]; PIK3R1 (BioGRID) [PMID 35831314]; PSMD5 (IntAct/BioGRID) [PMID 26496610]; RABGAP1L (IntAct/BioGRID) [PMID 26496610]; RDX (BioGRID) [PMID 22863883]; RNASEH2A (IntAct/BioGRID) [PMID 22939629, 26344197, 26496610, 35271311]; RNASEH2C (IntAct/BioGRID) [PMID 22939629, 26496610, 33961781].
RNASEH2B interacts with RNF213 (IntAct/BioGRID) [PMID 26496610]; RRM1 (IntAct/BioGRID) [PMID 26496610]; SAP18 (IntAct/BioGRID) [PMID 26496610]; SLC39A10 (IntAct/BioGRID) [PMID 26496610]; STAMBP (IntAct/BioGRID) [PMID 26496610]; SYNE1 (BioGRID) [PMID 26496610]; SYNE2 (IntAct/BioGRID) [PMID 26496610]; THOC2 (IntAct/BioGRID) [PMID 26496610]; THUMPD1 (BioGRID) [PMID 35831314]; TNRC6B (IntAct/BioGRID) [PMID 26496610]; TRIM67 (BioGRID) [PMID 36215168]; UBQLN2 (BioGRID) [PMID 22863883]; VBP1 (BioGRID) [PMID 26344197]; WT1 (IntAct/BioGRID) [PMID 27229929]; YWHAQ (IntAct/BioGRID) [PMID 26496610]; ZBTB14 (IntAct/BioGRID) [PMID 32296183]; ZMYM1 (IntAct/BioGRID) [PMID 26496610].
RNASEH2B is in a complex with RNASEH2A (IntAct) [PMID 14681455, 21177858]; RNASEH2C (IntAct) [PMID 14681455, 21177858].